Organism: Xenopus laevis
Source: Gene Ontology annotations
Aspect: molecular function
Evidence codes: IEA electronic annotation; ISS sequence or structural similarity

Genes annotated directly (1):
- slc32a1.S (solute carrier family 32 member 1 S homeolog): enables, ISS; IEA

GO term: gamma-aminobutyric acid:proton antiporter activity
Enables the transfer of a solute or solutes from one side of a membrane to the other according to the reaction: 4-aminobutanoate(out) + H+(in) = 4-aminobutanoate(in) + H+(out).
Identifier: GO:0140800
Parent terms: is a proton transmembrane transporter activity; is a gamma-aminobutyric acid transmembrane transporter activity; is a secondary active monocarboxylate transmembrane transporter activity; is a amino acid:monoatomic cation antiporter activity
